Organism: Homo sapiens
Source: Enrichr library Rare Diseases AutoRIF Gene Lists
Set type: genes associated with a disease
Resource: https://amp.pharm.mssm.edu/geneshot/

Genes (123):
- ABO (ABO, alpha 1-3-N-acetylgalactosaminyltransferase and alpha 1-3-galactosyltransferase)
- ACE (angiotensin I converting enzyme)
- ACR (acrosin)
- ADA (adenosine deaminase)
- ADM (adrenomedullin)
- AFP (alpha fetoprotein)
- ALB (albumin)
- AMN (amnion associated transmembrane protein)
- ANG (angiogenin)
- APCS (amyloid P component, serum)
- ARC (activity regulated cytoskeleton associated protein)
- ASL (argininosuccinate lyase)
- ATM (ATM serine/threonine kinase)
- AVP (arginine vasopressin)
- BAD (BCL2 associated agonist of cell death)
- BAX (BCL2 associated X, apoptosis regulator)
- BCR (BCR activator of RhoGEF and GTPase)
- BID (BH3 interacting domain death agonist)
- BOLL (boule RNA binding protein)
- C2 (complement C2)
- C3 (complement C3)
- C4B (complement C4B (Chido/Rodgers blood group))
- C5 (complement C5)
- CA2 (carbonic anhydrase 2)
- CAD (carbamoyl-phosphate synthetase 2, aspartate transcarbamylase, and dihydroorotase)
- CAPS (calcyphosine)
- CAPS2 (calcyphosine 2)
- CCL2 (C-C motif chemokine ligand 2)
- CCN2 (cellular communication network factor 2)
- CD19 (CD19 molecule)
- CD34 (CD34 molecule)
- CD4 (CD4 molecule)
- CD68 (CD68 molecule)
- CFP (complement factor properdin)
- CHIA (chitinase acidic)
- CIC (capicua transcriptional repressor)
- COIL (coilin)
- CRP (C-reactive protein)
- CXCL10 (C-X-C motif chemokine ligand 10)
- DR1 (down-regulator of transcription 1)
- EED (embryonic ectoderm development)
- EGFR (epidermal growth factor receptor)
- F3 (coagulation factor III, tissue factor)
- FAS (Fas cell surface death receptor)
- GAPDH (glyceraldehyde-3-phosphate dehydrogenase)
- GCA (grancalcin)
- GLA (galactosidase alpha)
- HAS1 (hyaluronan synthase 1)
- HAS2 (hyaluronan synthase 2)
- HLA-A (major histocompatibility complex, class I, A)
- HLA-B (major histocompatibility complex, class I, B)
- HLA-DQA1 (major histocompatibility complex, class II, DQ alpha 1)
- HLA-DQB1 (major histocompatibility complex, class II, DQ beta 1)
- HLA-DRA (major histocompatibility complex, class II, DR alpha)
- HLA-DRB1 (major histocompatibility complex, class II, DR beta 1)
- HLA-DRB3 (major histocompatibility complex, class II, DR beta 3)
- HLA-DRB4 (major histocompatibility complex, class II, DR beta 4)
- HLA-DRB5 (major histocompatibility complex, class II, DR beta 5)
- HP (haptoglobin)
- ICAM1 (intercellular adhesion molecule 1)
- IDE (insulin degrading enzyme)
- IL10 (interleukin 10)
- IL17C (interleukin 17C)
- IL18 (interleukin 18)
- IL1RN (interleukin 1 receptor antagonist)
- IL6 (interleukin 6)
- ITCH (itchy E3 ubiquitin protein ligase)
- KIT (KIT proto-oncogene, receptor tyrosine kinase)
- KY (kyphoscoliosis peptidase)
- LAT (linker for activation of T cells)
- LPO (lactoperoxidase)
- MAL (mal, T cell differentiation protein (MAL blood group))
- MALL (mal, T cell differentiation protein like)
- MARCO (macrophage receptor with collagenous structure)
- MARS1 (methionyl-tRNA synthetase 1)
- MASP2 (MBL associated serine protease 2)
- MBL2 (mannose binding lectin 2)
- MEFV (MEFV innate immunity regulator, pyrin)
- MMP1 (matrix metallopeptidase 1)
- MNT (MAX network transcriptional repressor)
- MOK (MOK protein kinase)
- MOS (MOS proto-oncogene, serine/threonine kinase)
- MPG (N-methylpurine DNA glycosylase)
- MPI (mannose phosphate isomerase)
- MPO (myeloperoxidase)
- MVD (mevalonate diphosphate decarboxylase)
- MVK (mevalonate kinase)
- MVP (major vault protein)
- NLRP3 (NLR family pyrin domain containing 3)
- NOD2 (nucleotide binding oligomerization domain containing 2)
- NODAL (nodal growth differentiation factor)
- OTC (ornithine transcarbamylase)
- PAH (phenylalanine hydroxylase)
- PALM (paralemmin)
- PCNA (proliferating cell nuclear antigen)
- PF4 (platelet factor 4)
- PIP (prolactin induced protein)
- PML (PML nuclear body scaffold)
- POMC (proopiomelanocortin)
- PRKN (parkin RBR E3 ubiquitin protein ligase)
- PTGS2 (prostaglandin-endoperoxide synthase 2)
- PTS (6-pyruvoyltetrahydropterin synthase)
- PVR (PVR cell adhesion molecule)
- RAN (RAN, member RAS oncogene family)
- REN (renin)
- RHD (Rh blood group D antigen)
- RHO (rhodopsin)
- SRI (sorcin)
- SSB (small RNA binding exonuclease protection factor La)
- STAT3 (signal transducer and activator of transcription 3)
- STRADA (STE20 related adaptor alpha)
- TF (transferrin)
- TG (thyroglobulin)
- TGFB1 (transforming growth factor beta 1)
- TLE5 (TLE family member 5, transcriptional modulator)
- TLR2 (toll like receptor 2)
- TNF (tumor necrosis factor)
- TNFRSF1A (TNF receptor superfamily member 1A)
- TOX (thymocyte selection associated high mobility group box)
- TPM3 (tropomyosin 3)
- TTPA (alpha tocopherol transfer protein)
- VIP (vasoactive intestinal peptide)
- VWF (von Willebrand factor)

Gene list: Acute articular rheumatism
